Organism: Homo sapiens
Source: Harmonizome dataset Pathway Commons Protein-Protein Interactions
Set type: interacting protein
Association: protein-protein associations from low-throughput or high-throughput protein-protein interaction data
Measurement: association by data aggregation

Genes (79):
FECH, HSPA8, UTRN, ARMC10, MTDH, HSPB1, SLC16A1, FAM234A, CDK2, MRPL44, NOLC1, ZMPSTE24, TUBB8, ORC2, PRCP, VDAC2, RBM42, AK5, H2AC13, XRCC5, UBC, TNPO1, HSPA1B, ATP5MF, IRAK2,
FAAH, FOLH1, PDIA5, RPS23, IRAG1, LONP1, PCNA, RPL30, FLOT2, CLEC4M, RPS10, IMPDH2, INPP5D, LAMTOR1, TMT1A, NDUFA10, ALDH3A2, ILF3, SDF4, CPSF6, GLP1R, MDM2, SRSF11, ELAVL1, RAP2B,
MTHFD1, NHERF1, DOCK9, DNAJB12, FAHD1, RUVBL1, SACK1F, NNT, RBMX, ATP12A, EEF1A1, KRT10, CDK5RAP3, UBAC2, POTEH, RUVBL2, MRPS25, MME, OPA1, KBTBD3, LMNA, NDUFA9, TM9SF1, MYH9, NDUFB4,
CDK1, RBM39, SSR4, ARL1

Gene list: NUCKS1
nuclear casein kinase and cyclin-dependent kinase substrate 1. This gene encodes a nuclear protein that is highly conserved in vertebrates. The conserved regions of the protein contain several consensus phosphorylation sites for casein kinase II and cyclin-dependent kinases, two putative nuclear localization signals, and a basic DNA-binding domain. It is phosphorylated in vivo by Cdk1 during mitosis of the cell cycle. [provided by RefSeq, Aug 2010] (NCBI Entrez Gene Database, 64710)
Link: http://www.ncbi.nlm.nih.gov/gene/64710
